saliva secretion
Xenopus laevis, Gene Ontology annotations

The regulated release of saliva from the salivary glands. In man, the saliva is a turbid and slightly viscous fluid, generally of an alkaline reaction, and is secreted by the parotid, submaxillary, and sublingual glands. In the mouth the saliva is mixed with the secretion from the buccal glands. In man and many animals, saliva is an important digestive fluid on account of the presence of the peculiar enzyme, ptyalin.

Identifier: GO:0046541
Synonyms: salivation
Parent terms: is a body fluid secretion; is a digestive system process; is a secretion by tissue
Aspect: biological process
Evidence codes: IEA electronic annotation

Genes annotated directly (3):
- chrm3.L (cholinergic receptor, muscarinic 3 L homeolog): acts upstream of or within, IEA
- chrm1.S (cholinergic receptor, muscarinic 1 S homeolog): acts upstream of or within, IEA
- chrm1.L (cholinergic receptor, muscarinic 1 L homeolog): acts upstream of or within, IEA
